microRNA set: GO0016361 activin receptor activity type i
Species: Rattus norvegicus
Database: miEAA, miRWalk GO mature

microRNAs (7):
rno-miR-130a-3p rno-miR-30e-5p rno-miR-30b-5p rno-miR-382-5p rno-miR-30a-5p rno-miR-290 rno-miR-30c-5p
